decreased forebrain volume
Mus musculus, Mouse Genome Informatics, Mammalian Phenotype annotations of single-gene genotypes

decrease from the average range of forebrain volume compared to normal

Identifier: MP:0012559
Synonyms: reduced forebrain volume
Parent terms: is a decreased forebrain size

Genes whose perturbation gives this phenotype (2):
- Foxg1 (forkhead box G1): Foxg1<tm1(cre)Skm>/Foxg1<+> PMID:17640820
- Ppil1 (peptidylprolyl isomerase (cyclophilin)-like 1): Ppil1<em3Jgg>/Ppil1<em3Jgg> PMID:33220177
